Organism: Saccharomyces cerevisiae S288C
Source: Saccharomyces Genome Database phenotype annotations

Genes whose perturbation gives this phenotype (2):
- FPR4 (peptidylprolyl isomerase FPR4): null, classical genetics, lack of induction of p-bodies in the null mutant treated with promethazine in contrast to wt cells w PMID:28087837
- SSN8 (cyclin-dependent protein serine/threonine kinase regulator SSN8): null, classical genetics, lack of induction of p-bodies in the null mutant treated with promethazine in contrast to wt cells w PMID:28087837

Phenotype: subcellular morphology: abnormal (promethazine)
Parent terms: is a subcellular morphology: abnormal
